CNS vasculitis with reactivation of varicella-zoster virus
Homo sapiens, Human Phenotype Ontology gene annotations

A vasculopathy in the central nervous system (CNS) following reactivation of varicella-zoster virus due to a productive viral infection of both large and small cerebral arteries.

Identifier: HP:0034319
Parent terms: is a Unusual virus reactivation

Genes with this phenotype in their diseases (1):
- POLR3F (RNA polymerase III subunit F): immunodeficiency 101 (varicella zoster virus-specific) (OMIM:619872, 2/2)
